# STAD syndrome

Organism: Drosophila melanogaster
Source: Alliance of Genome Resources disease annotations
Evidence codes: IEA electronic annotation

A syndrome characterized by a skeletal dysplasia consisting of advanced bone maturation, short and dysplastic bones, and disproportionate body measurements; facial dysmorphisms and dental anomalies; and neurodevelopmental delays ranging in severity from isolated fine motor delays to impaired intellectual development that has material basis in heterozygous mutation in the PTBP1 gene on chromosome 19p13.

Associated genes (1):
- heph (hephaestus): implicated via orthology, IEA based on PTBP1 (Hsa)

Identifier: DOID:0070699
Synonyms: Masson-Paccaud-Vitobello syndrome; skeletal dysplasia, tooth anomalies, and developmental delay syndrome; STADS
Parent terms: is a autosomal dominant disease; is a bone development disease; is a syndrome; is a Neurodevelopmental Disorders; is a Tooth Abnormalities
